Gene set: Dwarfism mental retardation and eye abnormality
Species: Homo sapiens
Database: Enrichr library Rare Diseases AutoRIF ARCHS4 Predictions
Set type: genes associated with a disease
Resource: https://amp.pharm.mssm.edu/geneshot/

Genes (200):
ZWINT, NCAPD3, EPRS1, NCAPD2, TOPBP1, CHD1, CDK5RAP2, CDC25A, MCM8, TARS1, TPR, ATAD2, NEIL3, KNTC1, KIF20B, CCNA2, IPO5, CPAP, CCDC14, PAX8, LALBA, KIF14, KIF23, HNRNPU, KIF4A,
NSD2, BAZ1B, SHCBP1, MCM7, SNX25, MCM2, CDCA7L, THUMPD3, SLC26A4, IQCK, HUWE1, POLQ, MCM4, SPAG5, KIF2C, U2SURP, MCM10, ZNF367, CKAP5, EXO1, QSER1, CSN3, TIMELESS, MCM6, MIB1,
TRRAP, BLM, MCM3, XRCC2, XPOT, PRC1, CLSPN, ECT2, KIF11, SMC2, BRCA1, CTD-2182N23.1, RAD51AP1, IPO7, FBXO5, NCAPH, MGA, MELK, ANAPC1, SMC4, NUF2, MAD2L1, VRK1, RBBP8, SUZ12,
KIFC1, DHFR, STIL, ALG10B, NEMP1, CCDC18, ASCC3, TOP2A, CSN1S1, TMPO, CDC6, CEP295, POLA1, FANCI, NUP98, ABCE1, CSN1S2AP, TTF2, SYNE2, DEK, CENPU, KIF18A, KITLG, RFWD3, CDC25C,
NSD1, PLK4, NCAPG2, CSN2, RAI14, ZMYM4, ZNF695, BUB1, MMS22L, CHD4, DTL, UBR5, DLG1, RANBP2, ORC1, PRKDC, SLC34A1, GART, TG, SKA3, STAG1, EIF3A, UMOD, TSHR, NUP155,
NDC1, FUBP1, CNOT1, DHX9, DCBLD2, HEATR1, DEPDC1, CLCNKA, KCNJ16, RBM27, XRCC5, DIAPH3, CENPF, PDS5A, WDR43, RFC1, SLC12A1, SMARCC1, NUP153, ASPM, NUSAP1, PBK, BRCA2, FAT1, HP1BP3,
RRM2, CTNNAL1, CIP2A, ALMS1, CDH16, SKA2, KRR1, AHCTF1, TASOR2, BUB1B, HMGB2, BCLAF1, XPO1, RAD18, ITPRID2, PAICS, TP53BP2, TICRR, ARHGAP11A, SYNCRIP, KIF15, LRBA, TPX2, G3BP1, RIF1,
NUP205, IQGAP3, TPO, IARS1, SLK, MKI67, RYK, AQP2, CDCA2, KCNJ1, ATAD5, BRWD1, TTK, CEP152, E2F2, WDHD1, DDX21, FANCD2, CKAP2L, TOP2B, SFPQ, NCAPG, TOMM70, RRM1, BTN1A1
